abnormal anterior-posterior axis, curved ventral
Xenopus laevis, Xenbase phenotype annotations

Any abnormal anterior-posterior axis that is curved ventrally.

Identifier: XPO:0131425
Synonyms: curved ventral anterior-posterior axis

Genes whose perturbation gives this phenotype (8):
- otx2.S (orthodenticle homeobox 2 S homeolog): morpholino injection PMID:16169711
- ctnnb1.S (catenin beta 1 S homeolog): morpholino injection PMID:32924931
- ctnnb1.L (catenin beta 1 L homeolog): morpholino injection PMID:32924931
- tcf7l1.S (transcription factor 7 like 1 S homeolog): morpholino injection PMID:16291789
- tcf7l1.L (transcription factor 7 like 1 L homeolog): morpholino injection PMID:16291789
- otx2.L (orthodenticle homeobox 2 L homeolog): morpholino injection PMID:16169711
- uts2rl3.L (urotensin-2 receptor-like 3 L homeolog): CRISPR PMID:34375549
- uts2rl3.S: CRISPR PMID:34375549
